Factor: Nfyc (nuclear transcription factor-Y gamma)
Organism: Mus musculus
Source: ChIP-Atlas target genes
Method: ChIP-seq peaks within 1 kb of the transcription start site, averaged over public experiments; at most 1,000 genes are listed

Genes ranked by mean peak score (1000):
Tepsin, Ndufaf8, Arrdc4, Sack1d, Ap3m2, Sharpin, Maf1, Gm5165, Fdft1, Arid4a, Iffo1, Tnrc6b, Ube2c, Paip2b, Nucb2, Dolpp1, Ankrd54, Gm51425, Maea, Cnot1, Vps26b, Ncapd3, Prkaca, Ptbp1, Hnrnpc,
Mxd4, Gatad2a, Zswim3, Acot8, Jpt2, Glrx5, Aktip, Zfp960, Klf10, Traf2, Cyp2u1, Atp5mc1, H2bc7, H2ac7, G3bp1, Sp1, Chlsn, Tsacc, Cct3, Rrbp1, H2ax, Wdr62, Cnot3, Frem2, Hmgcs1,
Tesk2, Ift140, Cramp1, Tigd3, Stip1, Zfp143, Rab11b, Tdrkh, Opa3, Cdkn2d, Jpt1, Elavl2, Tom1, Rfx1, Anp32a, Actr1a, Rpn2, Mroh8, Top2a, H2bc24, H2bc23, H2ac24, H2ac23, Ncapd2, Mrpl51,
Cdk2ap2, Wasf2, Samd4b, Gmfg, Dnaaf3, Txnip, Aph1c, Traf7, Ska2, Prr11, Ensa, Rbm27, H3c1, Sp2, Myh10, Copz1, Ttbk2, Mpzl1, Hspa5, Hnrnpl, Ivd, Polr3h, Lamtor4, Mcm5, Ankrd39,
Rnf181, Os9, Actn1, Kmt5a, Atp5f1b, Rnf5, Pdp2, Mvk, Mmab, Bmal1, Npc2, Isca2, Syvn1, Srgap2, Fam72a, Dnm2, Get4, Zfp869, Ap2a1, Sarnp, Ormdl2, Cdk5rap3, Ciart, Psmb3, Sdf2l1,
Got1, Srpra, Foxred1, Ankhd1, Golph3l, Ngdn, Eif2ak3, Leng1, Osbp, Ift27, Ttc41, Hsp90b1, Bcas3, H3c8, Hnrnpab, Gm6712, Dcaf11, Abhd2, Zfp119a, Tubb4b, Recql, Golt1b, Tango2, Arvcf, Swsap1,
Nfatc2ip, H3c10, H2ac13, Anp32e, Mospd3, Rrp9, Parp3, Neurl4, Coq8a, 2810408A11Rik, Tprn, Narf, Akap8l, Nudt2, Kif24, Cox6b2, Atf7ip2, Pin1, Snx32, Tom1l2, Drc3, Tomm40, Cic, Stt3a, Zfp120,
Kyat3, Adissp, Mtmr4, Ilf2, Canx, Cenatac, Nol6, Tcf19, Cchcr1, Txndc16, Gpr137c, Rab4b, Gm12258, Zfp687, Rpusd3, Klf6, Mtor, Zfp810, Hltf, Rnd1, Spc25, Rab40c, Nfe2l1, Lrrc45, Cnnm2,
Cenpx, Eif4a1, Ubald2, Fam204a, Ttk, Arl6ip1, Gm45871, AI987944, Ppp6r3, Dnajb5, Pms2, Kansl2, Aimp2, Slc25a42, Syt1, Lrif1, Camta1, Hif3a, Zfp958, Zfp119b, Dnajc4, Sertad1, Mboat2, Fkbp14, 2610008E11Rik,
Isoc2a, Oip5, Nusap1, Zfp1005, Cnpy3, Oard1, Nfya, Gatad2b, Rbm15, Rtn4, Umad1, Rpa3, Tcerg1, H2ac25, Rps6ka5, Creb3l2, Gpr108, Fbh1, Ankrd16, Slc4a8, Mis12, Med13, Derl2, Ier5, Grk6,
Zfp972, Mxd1, Spryd3, Insig1, Ticrr, Tmem184c, Zfp654, Ppwd1, Cggbp1, Cenpk, Stat2, Sfxn5, Kdm4b, Jup, Actl6a, Hnrnpr, Snrpd2, Qpctl, Aars1, Tfcp2, Cks2, Manf, Akr1e1, Wbp11, BC049715,
H2bc4, H2ac6, Wbp1l, Tle6, Sirt2, Nfkbib, Rab3a, Chchd2, Cotl1, Agfg2, Morf4l2, Kmt5c, Herc2, Zbtb5, Cdkn3, Dcaf7, Pgd, Gnaz, Ccnb2, Mzt1, Bora, Zfp574, Xab2, Pet100, Trim45,
Slc2a8, Pcna, Hgs, Arl16, Mvd, Matcap1, Rab5b, Polr3k, Eif5, Pde6d, Cops7b, Gsk3b, Zfp526, P4hb, Zfp345, Glul, Kif22, Creld2, Alg12, Stx5a, Fam117a, Tex54, Ash2l, Cables2, Nherf1,
Rnf13, Tent5b, Sel1l, Myh9, Mon1b, Amd2, Amd1, Nap1l4, Far1, Nid2, Kctd9, Cdca2, Hnrnpul1, Dazap2, Stap2, Mpnd, Isoc2b, Zfyve21, Xrcc3, Selenos, Baz1b, Pip4p1, Akap13, Coa3, Cntd1,
Ubn1, Glyr1, Herpud1, Brip1, Spsb3, Nubp2, Tlx3, Hbp1, Sptlc2, Mbd3, Zbtb3, Trip4, Csnk1g1, Cdc25c, Gm10778, Tmem218, Abtb2, 6430571L13Rik, Kif18b, Taf13, Rhpn1, Cep192, Lgmn, Gtf3c6, Clstn3,
Spag7, Aspm, Hykk, Nfyc, Aurkb, Ier5l, Elovl5, Nuak2, Slc25a3, Calr, Ddost, Acyp1, Zfp998, Zfp775, Prkcz, Cit, Brsk2, Slc43a2, Ccnl2, Pik3r3, Nlk, Pdk2, Zfp964, Tedc1, Zfp1004,
Mob1a, Engase, Wdr19, Ppm1b, Zfp930, Zfp691, Zfand4, Pimreg, Tbccd1, Dnajb11, H3c3, H2bc3, Nudcd2, Hmmr, Ckb, Abca7, Lrch4, Ung, Ctnnd1, 2200002J24Rik, Per2, 1810055G02Rik, Cdc14b, Fkbp8, Tmem97,
Tmx2, Med19, Zmym2, Pan2, Hsd17b12, Hint2, Cttnbp2nl, Ddx39a, Myh14, Ggct, Wdr89, Ing1, Hk2, Stmn1, Whamm, Ubxn6, Hdgfl2, Marchf3, Il11ra1, Hmgb1, Brinp2, Rad9a, Nmt1, H3c2, Kmt2e,
Fmn1, Tcam1, Nrxn2, Rab8a, Qars1, Zfp781a, Foxc2, Pnkd, Aamp, Prps1, Tle3, Ruvbl2, Gys1, Slc1a5, Hyou1, 2610318N02Rik, Kdm4a, Arf2, Slc30a6, Katnal2, Tecr, Tjp3, Pip5k1c, Fryl, Dyrk1b,
Stard4, Zfp868, Alkbh6, Pnpo, Pabpn1, Fam76b, Cep57, Sap30l, Rassf7, Gtpbp1, Mccc2, Gpx4, Iars1, H2bc8, H2ac8, Ect2, Sdhaf1, Lrp8, Homez, Usp22, Mterf2, Stk11, Pgp, Hnrnpa1, Cbx5,
Lyrm7, Hmgn2, Tm7sf2, Midn, Dynll1, Cish, Cstf1, Aurka, Sin3a, H2bc12, H2ac12, Ss18l2, Fh1, Wdr3, Ankrd11, Stil, Dusp6, Kpnb1, Zmym5, Msh2, Uqcc5, Plag1, Mlh1, Kat6b, Epm2aip1,
Pif1, Klf9, Qtgal, Gng7, Dnajb3, Prdm10, Msantd4, Zcchc14, Sema4f, Gadd45b, Ndufs8, Mphosph8, Tpcn1, Pcnx3, Map3k11, Drc10, Derl3, Fdps, Ckap2l, Tmem60, Ppp2r5d, Phtf2, H2-L, H2-D1, Slc38a10,
Fam117b, Ttll5, Pdpk1, Erg28, Scoc, Hspa2, Mtfr2, Uvrag, Pdcd11, Atp5mk, Gm33989, Orc2, Imp4, Vma22, Mrpl28, Zfp97, Coro7, Mthfd1, Slc68a2, Cdr2, Thada, H2bc1, H2ac1, Alkbh7, Trappc6a,
Bloc1s3, Lmcd1, Zfp513, Sun3, Ift22, Gm11992, Tax1bp3, Emc6, Zfp1001, Fkbpl, Raver1, H3f3b, Arhgap19, Id2, Ebag9, Usp1, Mcm3, Xpo1, Hscb, Chek2, Pycr1, Plgrkt, Phkg2, Khsrp, Capsl,
Slc26a6, Lix1l, Ccdc66, H2az2, Depdc1b, H2ac19, H2ac18, Gm21814, AB010352, Dcun1d4, Incenp, Evi5l, Sars2, Onecut2, Mrps12, 1700018B08Rik, Stxbp5, Zfp959, Kbtbd8, Gm38396, Zfp1007, Katnb1, Tbcb, Sort1, Sgsm1,
Polr2i, Zfp367, Cyb5b, Ap3d1, Mrtfa, Rab39a, Hmg20b, Psph, Cct6a, Ppp1r35, Msh5, Map3k3, Ccnyl1, Gm10033, Atg2a, Setdb2, Gm45935, Elac2, Dnah6, Cab39l, Sphk2, Glcci1, Zbtb7b, Rfx5, Yju2,
Spdl1, Mrpl2, Klc4, Cat, Irf8, Terf1, Otub2, BC051142, Rec8, Maco1, Crebrf, Zswim4, Zranb3, R3hdm1, Araf, Hmgcr, Dlx6, Snai2, Gas2l3, Fam76a, Rogdi, Pycr2, Gins1, Nufip1, Mmut,
Gpalpp1, Cenpq, Ezh2, Ddit4, Cirbp, Txlna, Zfp157, Fxr2, Ssr3, Kat7, Fbxo5, Ncdn, AU040320, Klhl25, Faap24, Zfp68, Cdc20, Fer, Snrnp25, Dlx1, Dhcr7, Dbp, Osbpl9, Ccdc61, Srebf2,
Rpa2, Atp5f1e, Spc24, Ppp1r10, Mrps18b, Mpp2, Ldlr, A430033K04Rik, Mrps9, Zfp39, Immp1l, Elp4, Abcf2, Tnfaip8l1, Lca5, Scly, Tmem9, Rnf7, Rmi2, Srm, Ppm1a, Tspan33, Tmem160, 3300002I08Rik, Ttf2,
Hat1, Troap, Slc25a28, Pitx3, Nucb1, Hmgb2, Bahcc1, Rps6ka2, Cblb, Dclre1c, Ephb4, Zbtb22, Hey2, Ppp2r1a, Fam174c, Cep41, Acat2, Abcb8, Mns1, Itsn1, Cryzl1, Rab5c, Chaf1a, Tbc1d10a, Prkcsh,
Odad3, Spag1, Tspyl2, Pdxp, Pacsin2, H2az1, Bcl2l1, Hsf2, Ttc9c, Hnrnpul2, Dhodh, Tspan31, Rhob, 9430038I01Rik, Mrps17, Man1c1, Elmo2, Nphp4, Kcnab2, Oaz1, Ehd4, Cdca8, Airim, Ing3, Ercc1,
Trim68, Osbpl3, Ccnb1, Armc1, Hes6, Prpf40a, Arl6ip6, Adamts15, Rap2b, Ppp1r7, Pask, Casp8ap2, Maml1, Hes1, Slc39a3, Hagh, Fahd1, Kif20a, Brd8, Wfs1, Mettl14, Ibtk, Glce, Dpp9, Asmt,
Rps2, Cyb5a, Kank3, Cdc23, Rbm46, Mcm10, Dcaf15, Cep68, Calr3, 1700030K09Rik, Kcnj10, Cep164, Zfp809, Rfwd3, Gm14393, Pxmp4, Pitx2, Gm17768, Eif4g2, Ubxn11, Coq7, Aen, Ecsit, Zscan20, Sdf4,
B3galt6, Abhd8, Kdm4d, Cwc15, Ankrd52, Trnt1, Cdc25a, Atxn2l, Arfgap2, Lyst, Immt, Tcf3, Trim26, Phc2, Tmem45a, Ppox, Ttyh3, Lman2l, Top2b, Ftl1, Usp5, Sesn3, Foxo3, Cdca3, Ppp1r3b,
Nbr1, Brca1, Oasl1, Cox7a1, Atf4, Rpl13a, Ppp2r5a, Large1, Thop1, Hoxc12, Cyth2, Ankzf1, Xrra1, Spcs2, Flywch1, Cnnm3, Nck1, Etv4, H1f2, Col5a3, Exoc4, Anapc5, Mtrnr2l7, Ccdc186, Zfp961,
Kif1b, Zranb1, Dnpep, Psma5, Ppm1k, Akr1b1, Gbf1, Dusp10, 1700056E22Rik, Mamstr, Avpi1, Otulinl, Dmrt2, Snrpf, Pebp1, Ccnf, Ndufaf2, H3c11, Snx11, Kctd7, Rmnd5a, Klf5, Btn2a2, Ddit3, Zfand2a,
Dicer1, Zfp128, Naglu, Elof1, Ube2s, Eno1, Zic5, Tob1, Sh3gl3, Ilf3, Hmgn5, Tmtc4, Stard7, Rpusd1, Mprip, Chtf18, Pdia4, Gna12, BC024063, Wbp1, Slc46a3, Ndrg4, Bsdc1, Fdxr, E2f8,
Cep85, Celsr3, Tmbim6, Tarbp2, Per3, Map3k12, Id1, Eif1, Nabp2, H3c15, H3c14, Elk1, Tle4, Ubb, Snupn, Nkx6-1, Tbc1d10b, Mylpf, Shc1, Mdc1, Lman2, Cks1b, Pank2, Ctnnbl1, Kdm3a,
Polr3gl, Calm3, Zfand6, Tyk2, Ehbp1, Usf3, Cited4, Pex16, Odf2l, Oscp1, Nrdc, Mcm6, Lin52, Aldh6a1, Tmsb15l, Tmsb15b1, Nipal3, Zfp386, Tprg1l, Atf6b, Rundc3b, Cep20, Gm20939, Rab6a, Rap2a,
Ptpdc1, Gsto2, Fasn, Sertad3, F11r, Actr2, Exosc2, Trmt6, Stk35, Mcm8, Aim2, Hdac1, H3c4, Eri3, Rnf44, Btbd18, Med24, Fam222b, Zfp825, Cfap36, Gapdh, E2f3, Tmem143, Syngr4, Ptma
